# ALKBH2

Organism: Homo sapiens
Source: Harmonizome dataset Pathway Commons Protein-Protein Interactions
Set type: interacting protein
Association: protein-protein associations from low-throughput or high-throughput protein-protein interaction data
Measurement: association by data aggregation

alkB, alkylation repair homolog 2 (E. coli). The Escherichia coli AlkB protein protects against the cytotoxicity of methylating agents by repair of the specific DNA lesions generated in single-stranded DNA. ALKBH2 and ALKBH3 (MIM 610603) are E. coli AlkB homologs that catalyze the removal of 1-methyladenine and 3-methylcytosine (Duncan et al., 2002 [PubMed 12486230]).[supplied by OMIM, Mar 2008] (NCBI Entrez Gene Database, 121642)

Genes (213):
RPL17 XRCC6 RPS13 HCFC1 TBC1D4 SUB1 RPL22 RNF138 DDX5 LARP7 RPL24 PEX5 ARID3B RPL8 RANGAP1 RNASEH1 NUP188 ASF1A HMGA1 RPS23 HNRNPD MRPS9 H1-0 POLR3F SLC5A3
SART1 RPS6 TIA1 POLR3E CNN3 MGME1 MRPS16 RPS7 SMARCAL1 LRRC1 HNRNPDL HNRNPU CMAS TFAM GFM1 PARK7 CIRBP RECQL FBL NUP93 MRPS31 RPL23 HOXC9 HMGB3 THAP11
TRMT6 RPA1 MRPL58 RPS26 RPS4X KIFC1 MSI2 SRP9 H1-10 SSB ALYREF PPM1G HNRNPA2B1 GNPAT H1-4 RNMT TRMT61A MRPS11 MORF4L2 HNRNPA3 RPS8 LSM2 POLG GPN3 HOXB9
HMGB2 H1-5 DDX1 RNH1 ATG7 PPP2R2D IMPDH2 POLR3B RPS4Y1 C19orf53 LSM14B RPS11 LIG3 METTL17 MRPL44 HNRNPA1 RTRAF RAD54L2 MRPL9 MRPS23 RPL26 MSH6 PCBP1 ZNF282 PSIP1
GYS1 GFM2 FARSB SLX1B TIAL1 PDCD2L CTTN CHEK1 AASDHPPT FOXK1 POLR1C SNRPD3 H4C6 NRDC SSRP1 NUCLEOLIN RPL31 DEPDC7 HNRNPA0 LYZ DMWD SLX4 DDB1 RPS14 HNRNPAB
RFC3 PNKP PPP2R2C RPS3A POLB MICU1 CSNK2A1 U2AF2 MPG TOP1 ZNF787 PIN1 RPS24 UBC RFC2 DUS3L RPL35 DDB2 PARP1 RPS3 MAP4 SDE2 RPL27A UBE2O RFC5
PTBP1 RPS10 DNAJC9 UBR5 HSPA9 POLR2E FTO PLS3 PRKDC SYNE1 DDX24 APTX UBA5 GPATCH4 XRCC1 RBM39 RRBP1 SRP14 MRPS21 XRCC5 DAZAP1 ZC3H15 H1-2 PCBP2 MRPL41
POLR2G RFC1 SSBP1 ARID3A MSH3 LSM14A ATF2 MSH2 HSPA8 EPB41L3 CSNK2B TTLL12 RPL23A POLR3A SCRIB HP1BP3 AKAP11 AHCYL2 ANKRD17 PSME3IP1 ERI1 HMGB1 C11orf58 PABPN1 GPHN
TK1 TCOF1 DIS3L2 HMGA2 CWC15 PRPF31 POLR3C RFC4 MEPCE MRPS2 MRPL15 SMARCA5 RPL38

Link: http://www.ncbi.nlm.nih.gov/gene/121642
